microRNA set: AGUGGCC
Species: Homo sapiens
Database: miEAA, miRBase Seed family mature

microRNAs (1):
hsa-miR-3677-5p
